# neonatal diabetes mellitus

Organism: Homo sapiens
Source: Rat Genome Database disease ontology annotations
Evidence codes: IAGP association of genotype and phenotype; ISS sequence or structural similarity

A diabetes mellitus that is characterized by hyperglycemia occurring within the first 6 months of life.

Genes annotated directly (6):
- ABCC8 (ATP binding cassette subfamily C member 8): IAGP from ClinVar; IAGP from ClinVar PMID:16199547; IAGP from ClinVar PMID:16613899; 4 more
- GCK (glucokinase): IAGP from ClinVar PMID:27269892
- INS (insulin): ISS from MouseDO
- KCNJ11 (potassium inwardly rectifying channel subfamily J member 11): IAGP from ClinVar PMID:10338089; IAGP from ClinVar PMID:12524280; IAGP from ClinVar PMID:15580558; 2 more
- PDX1 (pancreatic and duodenal homeobox 1): IAGP from ClinVar PMID:25741868
- SBDS (SBDS ribosome maturation factor): IAGP from ClinVar PMID:12496757

Further genes annotated to more specific terms (12):
- GLIS3 (GLIS family zinc finger 3)
- HYMAI (hydatidiform mole associated and imprinted)
- KMT2D (lysine methyltransferase 2D)
- LIG1 (DNA ligase 1)
- PLAGL1 (PLAG1 like zinc finger 1)
- PTF1A (pancreas associated transcription factor 1a)
- SLC19A2 (solute carrier family 19 member 2)
- SLC29A3 (solute carrier family 29 member 3)
- TCF4 (transcription factor 4)
- TH (tyrosine hydroxylase)
- ZFP57 (ZFP57 zinc finger protein)
- ZNF808 (zinc finger protein 808)

Identifier: DOID:11717
Synonyms: diabetes mellitus syndrome in newborn infant; neonatal diabetes
Parent terms: is a Infant, Newborn, Diseases; is a diabetes mellitus
Child terms with annotated genes: transient neonatal diabetes mellitus (8); neonatal diabetes mellitus with congenital hypothyroidism (1); permanent neonatal diabetes mellitus (12); Developmental Delay, Epilepsy, and Neonatal Diabetes (1)
